# HUSH complex

Organism: Homo sapiens
Source: HGNC gene groups

Mediates epigenetic repression, responsible for position-effect variegation of integrated transgenes in human cells. Recruited to genomic loci rich in H3K9me3, where subsequent recruitment of the histone methyltransferase SETDB1 (Q15047) is required for further H3K9me3 deposition to maintain transcriptional silencing. Acts with MORC2 (Q9Y6X9) to repress LINE-1 class I transposable elements. References: PMID:40540752.

Members (3):
- MPHOSPH8 (M-phase phosphoprotein 8)
- TASOR (transcription activation suppressor)
- PPHLN1 (periphilin 1)

Identifier: HGNC group 3512
